microRNA set: negative regulation of SREBP signaling pathway
Species: Homo sapiens
Database: miEAA, miRPathDB GO Biological process mature

microRNAs (8):
hsa-miR-103a-3p, hsa-miR-107, hsa-miR-25-3p, hsa-miR-32-5p, hsa-miR-363-3p, hsa-miR-367-3p, hsa-miR-379-3p, hsa-miR-6823-5p
